NR0B1 (nuclear receptor subfamily 0 group B member 1)
Homo sapiens, TFLink, small- and large-scale evidence

Targets (319):
ABCC3, ACTB, AGTPBP1, AIFM2, AKT3, ALG5, AMH, AMOTL2, ANKRD40, ANTKMT, AP5S1, ARHGEF40, ARID5B, ARL5A, ATAD1, ATXN2, AVPI1, AXL, B4GALT7, BCL3, BCL9, BHLHE40, BOLA3, CA2, CAMP,
CAPN2, CAPS2, CASTOR3P, CBX3, CCDC57, CCDC88A, CCNL1, CD109, CD226, CD55, CD63, CDC42BPA, CDC73, CERS2, CFAP20, CHAMP1, CHML, CHMP6, CIB2, CLN6, CLTC, COG2, CRB1, CRTC3, CTBP2,
CTDSP1, CTH, CXCL2, CYP17A1, CYP19A1, CYP2E1, CYREN, DDIT4, DDX55, DEDD, DENND3, DNAH2, DOCK7, DPP10, DPY19L4, DRAM1, DTNA, DTWD1, DUS1L, DUSP1, E2F3, EDC4, EEIG2, EFHD2, EIF2D,
ENAH, ENO3, EP400, ERLIN1, ESRRG, ETFA, ETV4, EVA1C, EXD3, EXOSC3, FAM171A2, FAM227B, FAM241B, FLOT1, FNBP1L, FRA10AC1, FZD5, GDF15, GEMIN7, GLP2R, GMFB, GNB2, GOLGA1, GPAT3, GPRC5A,
GUCY2C, H2BC26, HECTD1, HIPK3, HR, IAH1, IBA57, ID1, IDH1, IDH3A, IER2, IGF1R, IGF2BP3, IKBKG, IL12B, IL6ST, INTS15, IRF2, IRF2BP2, IRS2, ISG20, ISG20L2, JMJD4, KANK2, KAZALD1,
KCNH1, KCTD10, KCTD18, KCTD3, KIF21A, KLF10, KMT2A, KMT2C, KMT5B, LGALS3, LMNB1, LNPEP, LONRF1, LPCAT3, LPGAT1, LPIN1, LRFN4, LSM14B, MAF1, MAN1A2, MAN2C1, MAP2K3, MAPK1IP1L, MARK4, MBD6,
MED13L, MEF2A, MEMO1, MET, METTL21A, METTL25B, MLYCD, MOB4, MTMR10, MYC, NAMPT, NANOS1, NCBP3, NCOA2, NCOA3, NELFB, NEMP2, NFATC1, NFE2L2, NFIB, NFKB2, NFKBIA, NMNAT2, NOL4L, NOS1,
NOTUM, NOXA1, NR0B1, NR1H4, NR2F1, NR4A1, NR4A2, NR5A1, NRG1, NSFL1C, OPN3, OSMR, OTUD7B, P4HA2, PACSIN3, PBX1, PCBP1, PDE4D, PFN1, PFN2, PHKA2, PIAS3, PID1, PIK3R1, PITPNC1,
PLAGL2, PLD1, PLEKHM3, PLXNA2, POFUT1, POLE, PPARG, PPP1R3C, PPP1R3E, PPP2R5A, PRELID2, PRKAR2B, PRKCH, PRRC2B, PRSS23, PSMD3, PSMF1, PTGR3, PTMA, PTPA, PTPN11, PTPRG, PXMP2, PYCR2, PYGO2,
RABGGTA, RARA, RB1, RCOR1, RCOR3, REEP5, RERE, RFESD, RGS2, RHOBTB1, RHOBTB3, RHOT2, RPH3AL, RPL6, RSAD1, RTRAF, RUFY2, RUVBL1, S100A2, SAMD11, SAMD4A, SCAMP5, SDK1, SEC11A, SEMA3D,
SEMA3E, SEMA4B, SEMA6D, SERPINB1, SET, SETD2, SGO2, SHANK2, SHARPIN, SIK2, SKIDA1, SLC1A4, SLC22A4, SLC25A20, SLC25A45, SLC25A6, SLC48A1, SMAD3, SMAD5, SMAD6, SNAP47, SOCS3, SOCS5, SRC, SREBF1,
SRRM2, SSBP2, STAR, STK35, SYNRG, TAF5L, TAGLN2, TBC1D13, TBL1X, TBL1XR1, TDRD7, TFAP4, THEM6, TMEM100, TMEM144, TMEM222, TMEM37, TMSB10, TNFAIP2, TNFAIP3, TOB1, TPK1, TPRA1, TRIB1, TRIB3,
TSEN15, TSLIG3B, TUBB4B, UBC, UBE3B, UNC5A, UNC5B, UPF3A, UPP1, URB2, USP3, USP9X, VMP1, VSIG8, WASL, ZBTB37, ZBTB38, ZMIZ1, ZNF217
